Set: cellular response to pH
Species: Homo sapiens
Database: Harmonizome dataset GO Biological Process Annotations 2025
Description: Any process that results in a change in state or activity of a cell (in terms of movement, secretion, enzyme production, gene expression, etc.) as a result of a pH stimulus. pH is a measure of the acidity or basicity of an aqueous solution. (Gene Ontology, GO_0071467)
Link: http://amigo.geneontology.org/amigo/term/GO:0071467
Set type: biological process
Association: gene-biological process associations from curated gene annotations
Measurement: association by literature curation

Genes (22):
ASIC1, CHORDC1, GPLD1, GPR68, HVCN1, INSRR, KCNK18, KCNK3, KCNK4, KCNK9, MCOLN1, PKD1L3, PKD2L1, RAB11FIP5, RAB43, SCNN1A, SCNN1B, SCNN1D, SCNN1G, SLC9A1, SPAM1, TRPV1
